# Stromal cells, Heart

Organism: Mus musculus
Source: singleCellBase
Tissue: Heart

Markers, PMID 30538339 (4):
- Crip2 (cysteine rich protein 2)
- Fabp4 (fatty acid binding protein 4, adipocyte)
- Igfbp7 (insulin-like growth factor binding protein 7)
- Sparc (secreted acidic cysteine rich glycoprotein)

Markers, PMID 32689904 (5):
- Cd34 (CD34 antigen)
- Dcn (decorin)
- Lum (lumican)
- Ly6a (lymphocyte antigen 6 family member A)
- Pdgfra (platelet derived growth factor receptor, alpha polypeptide)

Subtypes: Mesenchymal stem_stromal cells
Papers: Self-renewing resident cardiac macrophages limit adverse remodeling following myocardial infarction | Impact of Local Allo-Immunity and Recipient Cells in Transplant Arteriosclerosis
